histone H4K20 monomethyltransferase activity
Rattus norvegicus, Gene Ontology annotations

Catalysis of the reaction: L-lysyl20-[histone H4] + S-adenosyl-L-methionine = H+ + N6-methyl-L-lysyl20-[histone H4] + S-adenosyl-L-homocysteine. This reaction is the addition of a methyl group to the unmethylated lysine residue at position 20 of histone H4, producing histone H4K20me.

Identifier: GO:0140944
Synonyms: histone H4K20 monomethylation; histone lysine N-monomethyltransferase activity (H4-K20 specific)
Parent terms: is a histone H4K20 methyltransferase activity
Aspect: molecular function
Evidence codes: IEA electronic annotation; ISO sequence orthology; ISS sequence or structural similarity

Genes annotated directly (7):
- Kmt5a (lysine methyltransferase 5A): enables, IEA; ISO
- Kmt5al1 (lysine methyltransferase 5A like 1): enables, IEA
- Kmt5b (lysine methyltransferase 5B): enables, IEA; ISS; ISO
- Kmt5c (lysine methyltransferase 5C): enables, IEA; ISS; ISO
- Prdm6 (PR/SET domain 6): enables, IEA
- Prdm9 (PR/SET domain 9): enables, IEA; ISS; ISO
- Setd4 (SET domain containing 4): enables, ISO
